APIGENIN
Homo sapiens, Harmonizome dataset DGIdb Drug Targets 2026

A trihydroxyflavone that is flavone substituted by hydroxy groups at positions 4', 5 and 7. (Chemical Entities of Biological Interest Ontology, CHEBI_18388)

Link: https://dgidb.org/results?searchType=drug&searchTerms=APIGENIN
Set type: drug
Association: protein-drug associations by data aggregation and curation
Measurement: association by data aggregation

Genes (31):
- CYBB (cytochrome b-245 beta chain)
- TTR (transthyretin)
- NFKB2 (nuclear factor kappa B subunit 2)
- RELA (RELA proto-oncogene, NF-kB subunit)
- CYP1B1 (cytochrome P450 family 1 subfamily B member 1)
- CYP1A1 (cytochrome P450 family 1 subfamily A member 1)
- NFKB1 (nuclear factor kappa B subunit 1)
- CFTR (CF transmembrane conductance regulator)
- ACHE (acetylcholinesterase (Yt blood group))
- NR1H4 (nuclear receptor subfamily 1 group H member 4)
- BRCA1 (BRCA1 DNA repair associated)
- NPSR1 (neuropeptide S receptor 1)
- SMN2 (survival of motor neuron 2, centromeric)
- SMN1 (survival of motor neuron 1, telomeric)
- PPARD (peroxisome proliferator activated receptor delta)
- HIF1A (hypoxia inducible factor 1 subunit alpha)
- ALOX15 (arachidonate 15-lipoxygenase)
- NR3C1 (nuclear receptor subfamily 3 group C member 1)
- PPARG (peroxisome proliferator activated receptor gamma)
- APEX1 (apurinic/apyrimidinic endodeoxyribonuclease 1)
- HPGD (15-hydroxyprostaglandin dehydrogenase)
- ESR1 (estrogen receptor 1)
- POLK (DNA polymerase kappa)
- KDM4E (lysine demethylase 4E)
- ALDH1A1 (aldehyde dehydrogenase 1 family member A1)
- HSD17B10 (hydroxysteroid 17-beta dehydrogenase 10)
- MAPT (microtubule associated protein tau)
- CYP2C19 (cytochrome P450 family 2 subfamily C member 19)
- CYP1A2 (cytochrome P450 family 1 subfamily A member 2)
- NFE2L2 (NFE2 like bZIP transcription factor 2)
- CYP3A4 (cytochrome P450 family 3 subfamily A member 4)
